Organism: Homo sapiens
Source: Enrichr library Jensen COMPARTMENTS
Set type: proteins located in a subcellular compartment
Resource: http://compartments.jensenlab.org/

Genes (347):
ABI3BP, ACAN, ACHE, ADAMTS1, ADAMTS10, ADAMTS12, ADAMTS13, ADAMTS14, ADAMTS15, ADAMTS16, ADAMTS17, ADAMTS18, ADAMTS19, ADAMTS2, ADAMTS20, ADAMTS3, ADAMTS4, ADAMTS5, ADAMTS6, ADAMTS7, ADAMTS8, ADAMTS9, ADAMTSL1, ADAMTSL2, ADAMTSL3,
ADAMTSL4, ADAMTSL5, AGRN, ALPL, AMBN, AMELX, AMELY, AMTN, ANG, ANGPTL4, ANOS1, ANXA2, APLP1, ASPN, BCAN, BGN, BMP1, BMP4, C6orf15, CALR, CASK, CCBE1, CCDC80, CCN1, CCN2,
CCN3, CCN4, CCN5, CCN6, CD151, CD248, CHAD, CHADL, CHI3L1, CHL1, CILP, CILP2, CNMD, COCH, COL10A1, COL11A1, COL12A1, COL14A1, COL15A1, COL16A1, COL17A1, COL18A1, COL19A1, COL1A1, COL1A2,
COL21A1, COL22A1, COL24A1, COL27A1, COL28A1, COL2A1, COL3A1, COL4A1, COL4A2, COL4A3, COL4A4, COL4A5, COL4A6, COL5A1, COL5A2, COL5A3, COL6A1, COL6A2, COL6A3, COL6A5, COL6A6, COL7A1, COL8A1, COL8A2, COL9A1,
COL9A2, COL9A3, COLQ, COMP, CPA6, CPZ, CRISP3, CRISPLD2, CRTAC1, CRTAP, CST3, CTHRC1, DAG1, DCN, DGCR6, DLG1, DMP1, DPT, DSPP, DST, ECM1, ECM2, EFEMP1, EFEMP2, EFNA5,
EGFL6, EGFLAM, ELN, EMID1, EMILIN1, EMILIN2, EMILIN3, ENAM, ENTPD2, EPYC, ERBIN, FBLN1, FBLN2, FBLN5, FBLN7, FBN1, FBN2, FBN3, FGF1, FGF9, FLRT1, FLRT2, FLRT3, FMOD, FN1,
FRAS1, FREM1, FREM2, FREM3, GFOD2, GLDN, GLG1, GPC1, GPC2, GPC3, GPC4, GPC5, GPC6, GPLD1, HAPLN1, HAPLN2, HAPLN3, HAPLN4, HMCN1, HMCN2, HPSE, HPSE2, HSD17B12, HSPG2, IL33R,
IMPG1, IMPG2, ITGA6, KAZALD1, KERA, LAD1, LAMA1, LAMA2, LAMA3, LAMA4, LAMA5, LAMB1, LAMB2, LAMB3, LAMB4, LAMC1, LAMC2, LAMC3, LGALS1, LGALS3BP, LOX, LOXL1, LOXL2, LTBP1, LTBP2,
LTBP4, LUM, MAMDC2, MATN1, MATN2, MATN3, MEGF9, MEPE, MFAP1, MFAP2, MFAP4, MFAP5, MGP, MMP1, MMP10, MMP11, MMP13, MMP16, MMP17, MMP19, MMP2, MMP20, MMP23B, MMP24, MMP25,
MMP26, MMP28, MMP3, MMP7, MMP8, MMP9, MMRN2, MUC4, MUC5AC, MYOC, NCAN, NDNF, NID1, NID2, NPNT, NTN1, NTN3, NTN4, NYX, ODAM, OGN, OLFML2A, OMD, OPTC, OTOA,
P3H1, P3H2, PAPLN, PHOSPHO1, PI3, PODN, PODNL1, POSTN, PRELP, PRSS36, PTN, PTPRZ1, PXDN, RBP3, RELL2, RELN, RPTN, RTBDN, SBSPON, SERAC1, SERPINA1, SERPINF1, SFRP1, SFTPA1, SFTPA2,
SFTPD, SHH, SLC1A3, SLIT1, SLIT2, SLIT3, SMC3, SMOC1, SMOC2, SNCA, SOST, SPARC, SPARCL1, SPN, SPOCK1, SPOCK2, SPOCK3, SPON2, TECTA, TECTB, TFF3, TFIP11, TFPI2, TGFB1, TGFBI,
TGFBR3, THBS2, THBS4, THSD4, TIMP1, TIMP2, TIMP3, TIMP4, TINAG, TNC, TNFRSF11B, TNN, TNR, TNXB, UCMA, USH2A, VCAN, VEGFA, VIT, VTN, VWA1, VWA2, VWC2, VWF, WNT1,
WNT10A, WNT10B, WNT11, WNT16, WNT2, WNT2B, WNT3, WNT3A, WNT4, WNT5A, WNT5B, WNT6, WNT7A, WNT7B, WNT8A, WNT9A, WNT9B, ZG16, ZP1, ZP2, ZP3, ZP4

Gene set: Proteinaceous extracellular matrix
